# intermediate filament-based process

Organism: Mus musculus
Source: Gene Ontology annotations
Aspect: biological process
Evidence codes: IBA biological aspect of ancestor; IDA direct assay; IMP mutant phenotype

Any cellular process that depends upon or alters the intermediate filament cytoskeleton, that part of the cytoskeleton comprising intermediate filaments and their associated proteins.

Genes annotated directly (3):
- Gfap (glial fibrillary acidic protein): acts upstream of or within, IMP PMID:12177195
- Sync (syncoilin): acts upstream of or within, IDA PMID:11330864 | involved in, IBA
- Vim (vimentin): acts upstream of or within, IMP PMID:12177195

Further genes annotated to more specific terms (93):
Agfg1, Agfg2, Arhgef28, Atf2, Atp8a2, Atxn3, Bbln, Bfsp1, Bfsp2, Cln8, Csnk1a1, Des, Dnajb6, Dreh, Dsp, Dst, Eppk1, Evpl, Flg, Gm5478, Ina, Klhl24, Krt1, Krt10, Krt12,
Krt13, Krt14, Krt15, Krt16, Krt17, Krt18, Krt19, Krt2, Krt20, Krt23, Krt24, Krt25, Krt26, Krt27, Krt28, Krt31, Krt32, Krt33a, Krt33b, Krt34, Krt35, Krt36, Krt39, Krt4, Krt40,
Krt42, Krt5, Krt6a, Krt6b, Krt7, Krt71, Krt72, Krt73, Krt75, Krt76, Krt77, Krt78, Krt79, Krt8, Krt80, Krt81, Krt82, Krt83, Krt84, Krt85, Krt86, Krt87, Krt9, Krt90, Macf1,
Mtm1, Ndel1, Nefh, Nefl, Nefm, Pkp1, Pkp2, Plec, Ppl, Prph, Raf1, Sack1h, Shh, Sod1, Synm, Tchh, Tor1a, Vps54

Identifier: GO:0045103
Parent terms: is a cellular process
Child terms with annotated genes: intermediate filament cytoskeleton organization (95)
